Organism: Homo sapiens
Source: Enrichr library Rummagene kinases
Set type: gene sets mined from supplementary tables of open-access papers
Resource: https://rummagene.com/

Genes (52):
- PARVA (parvin alpha)
- FNBP1 (formin binding protein 1)
- MYH11 (myosin heavy chain 11)
- MYH3 (myosin heavy chain 3)
- CFL2 (cofilin 2)
- ACTN3 (actinin alpha 3)
- IRS2 (insulin receptor substrate 2)
- MYH13 (myosin heavy chain 13)
- PPP1R14B (protein phosphatase 1 regulatory inhibitor subunit 14B)
- MAPK3 (mitogen-activated protein kinase 3)
- PPM1J (protein phosphatase, Mg2+/Mn2+ dependent 1J)
- MYH6 (myosin heavy chain 6)
- PPP2R5D (protein phosphatase 2 regulatory subunit B'delta)
- FLNA (filamin A)
- RPS6KA5 (ribosomal protein S6 kinase A5)
- JUN (Jun proto-oncogene, AP-1 transcription factor subunit)
- TESK1 (testis associated actin remodelling kinase 1)
- MAP2K6 (mitogen-activated protein kinase kinase 6)
- VIM (vimentin)
- MTOR (mechanistic target of rapamycin kinase)
- ACTN2 (actinin alpha 2)
- PPP2R5A (protein phosphatase 2 regulatory subunit B'alpha)
- NACA (nascent polypeptide associated complex subunit alpha)
- MYH4 (myosin heavy chain 4)
- ACTA1 (actin alpha 1, skeletal muscle)
- MYH7 (myosin heavy chain 7)
- MYH7B (myosin heavy chain 7B)
- MYH8 (myosin heavy chain 8)
- MYO18B (myosin XVIIIB)
- ILK (integrin linked kinase)
- MAPK9 (mitogen-activated protein kinase 9)
- CTNNB1 (catenin beta 1)
- PPP2R3A (protein phosphatase 2 regulatory subunit B''alpha)
- MYH2 (myosin heavy chain 2)
- TGFB1I1 (transforming growth factor beta 1 induced transcript 1)
- CREB1 (cAMP responsive element binding protein 1)
- NFKB1 (nuclear factor kappa B subunit 1)
- MAP2K4 (mitogen-activated protein kinase kinase 4)
- MYO18A (myosin XVIIIA)
- MAPK1 (mitogen-activated protein kinase 1)
- FLNB (filamin B)
- ACTC1 (actin alpha cardiac muscle 1)
- IRS1 (insulin receptor substrate 1)
- MYL2 (myosin light chain 2)
- FLNC (filamin C)
- MYL1 (myosin light chain 1)
- PXN (paxillin)
- PPP1R12A (protein phosphatase 1 regulatory subunit 12A)
- RICTOR (RPTOR independent companion of MTOR complex 2)
- MYH9 (myosin heavy chain 9)
- MAPK12 (mitogen-activated protein kinase 12)
- MYH1 (myosin heavy chain 1)

Set: PMC9636548-mmc14.xlsx-S Fig9B ILK Signaling-Genes In The ILK Signaling Network ILK
Study: PMC9636548
